Organism: Candida albicans SC5314
Source: Gene Ontology annotations
Aspect: molecular function
Evidence codes: IBA biological aspect of ancestor

Genes annotated directly (1):
- CAALFM_C110960WA (uncharacterized protein): enables, IBA

GO term: inositol phosphoceramide synthase regulator activity
Binds to and modulates the activity of inositol phosphoceramide synthase.
Identifier: GO:0070917
Synonyms: IPC synthase regulator activity
Parent terms: is a enzyme regulator activity
